# RBCK1 (RANBP2-type and C3HC4-type zinc finger containing 1)

Organism: Homo sapiens
Source: ChEA3 tissue library, colon
Content: genes co-expressed with the factor in samples of this tissue

Co-expressed genes (300):
GTPBP2, ITGA3, HSPA5, TRIB3, SESN2, PABPC1L, ARHGEF2, ADM2, RP11-495P10.9, RP11-169D4.4, SPRR2D, ITGB4, SLC7A5, BNIP3P3, AARS1, SLC38A10, RP1-267D11.1, RP11-49I11.3, CRCT1, LINC03040, CHAC1, ATF4, FLYWCH1, ARRDC1, RP11-1348G14.7,
PHC2, FOXN1, AC116050.1, RNPEPL1, CNN2P6, TNK2, RUSF1, RP11-49I11.2, AJ239321.3, TAFAZZIN, MEGF6, ZFAND3, TMEM259, DDIT4, ULK1, RNF31, TMC6, HMGA1, DUSP6, ARFGAP1, H1-0, FTH1, BIN1, SPATA8, GMEB2,
ZMIZ2, SLC9A8, RXRB, MZF1, FLOT1, MARS1, MYO18A, RHOT2, LMTK1, TBC1D20, MARCHF9, SPX, SEPTIN9, PRSS36, BTBD2, MKNK2, TRPC4AP, KIF21B, POLL, BCL2L1, HELZ2, IRF3, UBXN6, PRR14, TBC1D3L,
NAXD, CDCP1, CHTF8, ACAP3, PIGQ, CHKB-CPT1B, HEXD, HOXB3, POLG, CHPF, HLA-A, ARHGAP27, SREBF1, FBRS, TRIM25, GPT2, CAPN10, DUX4L20, DUX4L22, DUX4L23, DUX4L24, MAP3K11, MBD6, NFE2L1, MLLT6,
DGKQ, HMGN2P26, RASSF7, MOGS, FAM193B, UBAC2, ZXDC, INPPL1, VPS16, SHFL, TMEM250, WASH2P, SKIC2, IL20RB, AKAP17A, FASTK, MICAL1, TGM3, GAA, KRT38, PABPC1, ATXN7L3, SELENOO, RP4-583P15.15, ZNF524,
ZBTB22, CAPN1, CSNK1G2, GGT7, OTUD5, GNB2, PYCR2, DENND4B, ZNF861P, RP11-2C24.9, ARPC1B, WASH6P, TNFRSF10B, RAB24, ARFGAP2, PHF1, ZFYVE27, TGFBI, LRCH4, PITPNM1, PYGO2, TRPV6, PGAP6, KMT2B, ATXN2L,
RP13-104F24.3, PNKP, PPP6R2, PSAT1, SLC25A28, MAP2K2, NADK, ALS2CL, ATP13A1, SLC1A7, TRIM8, PIP4P1, RNF44, PLA2G4B, SHARPIN, CLK2, RP4-816N1.8, BAG6, UNC93B1, ZNF513, ISCA1P4, VPS28, MBOAT7, ATG13, CTD-3199J23.6,
CPT1B, VPS37C, RP13-324D24.1, RAB4B, ASNS, GRK2, ORAI1, EGLN2, CTA-963H5.5, CPNE1, RAB43, CRTC1, EEFSEC, VPS9D1, CLCN7, PARP10, B4GALT7, TYK2, TP53, DGKD, STX10, PRKD2, CCDC120, PPP6R1, RFX1,
CRTC2, MAN2C1, FO538757.1, CTDSP1, SLC12A7, AP3D1, ZFTRAF1, PYGB, CAPN15, HYOU1, TTC31, PCED1A, PAN2, ZNF862, ZNF276, ZNF592, ALDH16A1, RLBP1, STK11, NSUN5P2, RFNG, DCST2, ANO9, RP11-103C3.2, PSAP,
LFNG, RALY, CSK, EVI5L, AC034198.7, AP5Z1, PGGHG, MID1IP1, CRIPAK, CPXCR1, OGFR, HDAC10, AC002398.9, UBE2R2, PCP2, ENGASE, YJU2B, LRSAM1, CYP2D7, TADA3, FLII, SEMA4B, TMEM86B, ZNF598, PCNX3,
RGL2, ADAP1, ANKRD24, EEIG1, UPK3BL1, CTBP1, UCKL1, ARF5, SPRN, NR1H2, NCOR2, PHGDH, SLC7A1, PNPLA6, AGER, GSDMD, WASH7P, R3HDM4, PNPLA2, WBP2, CLASRP, USP21, ADGRE5, ARRDC2, SLC3A2,
SLC22A15, SMG5, LINC00265-2P, VEGFA, TBC1D10B, METTL25B, ABHD12, CDC34, LPAR2, SARS1, RELB, TRAF7, RPL30P9, GANAB, PRSS41, ATG4B, FXYD4, FZR1, POFUT2, FAM89B, YARS1, ARHGAP4, LENG8, WASHC1, RP11-274B21.3
